Organism: Mus musculus
Source: miEAA, GO Annotations indirect mature

microRNAs (41):
- mmu-let-7b-5p
- mmu-miR-10a-5p
- mmu-miR-10b-5p
- mmu-miR-1195
- mmu-miR-1199-5p
- mmu-miR-124-3p
- mmu-miR-136-5p
- mmu-miR-149-5p
- mmu-miR-15a-5p
- mmu-miR-1946a
- mmu-miR-1946b
- mmu-miR-1958
- mmu-miR-1983
- mmu-miR-19b-3p
- mmu-miR-2183
- mmu-miR-224-5p
- mmu-miR-296-3p
- mmu-miR-298-5p
- mmu-miR-301b-3p
- mmu-miR-3069-5p
- mmu-miR-3082-3p
- mmu-miR-3089-5p
- mmu-miR-30e-5p
- mmu-miR-339-5p
- mmu-miR-345-3p
- mmu-miR-34a-5p
- mmu-miR-34b-5p
- mmu-miR-34c-5p
- mmu-miR-363-5p
- mmu-miR-380-5p
- mmu-miR-412-3p
- mmu-miR-449a-5p
- mmu-miR-449b
- mmu-miR-449c-5p
- mmu-miR-463-3p
- mmu-miR-5116
- mmu-miR-546
- mmu-miR-703
- mmu-miR-876-5p
- mmu-miR-877-5p
- mmu-miR-9-5p

microRNA set: establishment of protein localization to membrane (GO:0090150)
